GOMF_PASSIVE_TRANSMEMBRANE_TRANSPORTER_ACTIVITY
Homo sapiens, MSigDB 2026.2.Hs, GO molecular function

passive transmembrane transporter activity

Exact source: GO:0022803

Members (503):
ABCC8, ABCC9, ANO1, ANO10, ANO2, ANO3, ANO4, ANO5, ANO6, ANO7, ANO8, ANO9, ANXA6, APOL1, AQP1, AQP10, AQP11, AQP12A, AQP12B, AQP2, AQP3, AQP4, AQP5, AQP6, AQP7,
AQP7B, AQP8, AQP9, ASIC1, ASIC2, ASIC3, ASIC4, ASIC5, ATP5F1A, ATP5F1B, ATP5F1C, ATP5F1D, ATP5F1E, ATP5F1EP2, ATP5MC1, ATP5ME, ATP5MF, ATP5MG, ATP5MGL, ATP5PB, ATP5PD, ATP5PF, ATP5PO, ATP6V0C, BAK1,
BAX, BCL2, BCL2A1, BCL2L1, BCL2L10, BCL2L2, BEST1, BEST2, BEST3, BEST4, BNIP1, BOK, BSND, C5, C6, C7, C8A, C8B, C8G, C9, CACHD1, CACNA1A, CACNA1B, CACNA1C, CACNA1D,
CACNA1E, CACNA1F, CACNA1G, CACNA1H, CACNA1I, CACNA1S, CACNA2D1, CACNA2D2, CACNA2D3, CACNA2D4, CACNB1, CACNB2, CACNB3, CACNB4, CACNG1, CACNG2, CACNG3, CACNG4, CACNG5, CACNG6, CACNG7, CACNG8, CALHM1, CALHM2, CALHM3,
CALHM4, CALHM5, CALHM6, CATSPER1, CATSPER2, CATSPER3, CATSPER4, CCDC51, CCT8L2, CFTR, CHGB, CHRFAM7A, CHRNA1, CHRNA10, CHRNA2, CHRNA3, CHRNA4, CHRNA5, CHRNA6, CHRNA7, CHRNA9, CHRNB1, CHRNB2, CHRNB3, CHRNB4,
CHRND, CHRNE, CHRNG, CLCA1, CLCA2, CLCA4, CLCC1, CLCN1, CLCN2, CLCN3, CLCN4, CLCN5, CLCN6, CLCN7, CLCNKA, CLCNKB, CLDN17, CLIC1, CLIC2, CLIC3, CLIC4, CLIC6, CNGA1, CNGA2, CNGA3,
CNGA4, CNGB1, CNGB3, CUL5, DCD, FAIM2, FXYD3, GABRA1, GABRA2, GABRA3, GABRA4, GABRA5, GABRA6, GABRB1, GABRB2, GABRB3, GABRD, GABRE, GABRG1, GABRG2, GABRG3, GABRP, GABRQ, GABRR1, GABRR2,
GABRR3, GHITM, GJA1, GJA10, GJA3, GJA4, GJA5, GJA8, GJA9, GJB1, GJB2, GJB3, GJB4, GJB5, GJB6, GJB7, GJC1, GJC2, GJC3, GJD2, GJD3, GJD4, GJE1, GLRA1, GLRA2,
GLRA3, GLRB, GPHRA, GPHRB, GPM6A, GRIA1, GRIA2, GRIA3, GRIA4, GRID1, GRID2, GRIK1, GRIK2, GRIK3, GRIK4, GRIK5, GRIN1, GRIN2A, GRIN2B, GRIN2C, GRIN2D, GRIN3A, GRIN3B, GRINA, GRM7,
GSDMA, GSDMB, GSDMC, GSDMD, GSDME, HCN1, HCN2, HCN3, HCN4, HTR3A, HTR3B, HTR3C, HTR3D, HTR3E, HVCN1, ITPR1, ITPR2, ITPR3, KCNA1, KCNA10, KCNA2, KCNA3, KCNA4, KCNA5, KCNA6,
KCNA7, KCNAB1, KCNAB2, KCNAB3, KCNB1, KCNB2, KCNC1, KCNC2, KCNC3, KCNC4, KCND1, KCND2, KCND3, KCNE1, KCNE2, KCNE3, KCNE4, KCNE5, KCNF1, KCNG1, KCNG2, KCNG3, KCNG4, KCNH1, KCNH2,
KCNH3, KCNH4, KCNH5, KCNH6, KCNH7, KCNH8, KCNIP2, KCNJ1, KCNJ10, KCNJ11, KCNJ12, KCNJ13, KCNJ14, KCNJ15, KCNJ16, KCNJ18, KCNJ2, KCNJ3, KCNJ4, KCNJ5, KCNJ6, KCNJ8, KCNJ9, KCNK1, KCNK10,
KCNK12, KCNK13, KCNK15, KCNK16, KCNK17, KCNK18, KCNK2, KCNK3, KCNK4, KCNK5, KCNK6, KCNK7, KCNK9, KCNMA1, KCNMB1, KCNMB2, KCNMB3, KCNMB4, KCNN1, KCNN2, KCNN3, KCNN4, KCNQ1, KCNQ2, KCNQ3,
KCNQ4, KCNQ5, KCNS1, KCNS2, KCNS3, KCNT1, KCNT2, KCNU1, KCNV1, KCNV2, LRRC26, LRRC38, LRRC52, LRRC55, LRRC8A, LRRC8B, LRRC8C, LRRC8D, LRRC8E, MCL1, MCOLN1, MCOLN2, MCOLN3, MCU, MFSD8,
MIP, MPEG1, MPV17, MT-ATP6, MT-ATP8, NALCN, NCS1, NOX5, OCA2, OPRM1, ORAI1, ORAI2, ORAI3, OTOP1, OTOP2, OTOP3, P2RX1, P2RX2, P2RX3, P2RX4, P2RX5, P2RX6, P2RX7, PACC1, PANX1,
PANX2, PANX3, PIEZO1, PIEZO2, PKD1, PKD1L1, PKD1L2, PKD1L3, PKD2, PKD2L1, PKD2L2, PKDREJ, PRF1, PSEN1, RHAG, RHBG, RHCE, RHCG, RHD, RYR1, RYR2, RYR3, SCN10A, SCN11A, SCN1A,
SCN2A, SCN2B, SCN3A, SCN3B, SCN4A, SCN4B, SCN5A, SCN7A, SCN8A, SCN9A, SCNN1A, SCNN1B, SCNN1D, SCNN1G, SEC61A1, SHROOM2, SLC12A2, SLC12A5, SLC14A1, SLC17A3, SLC17A6, SLC17A7, SLC17A8, SLC1A1, SLC1A4,
SLC1A5, SLC1A7, SLC24A1, SLC24A2, SLC24A3, SLC24A4, SLC24A5, SLC26A11, SLC26A7, SLC26A8, SLC26A9, SLC4A11, SLC5A8, SLC6A4, SLC7A11, SLC9C1, SNAP25, STIM2, STING1, TMBIM1, TMBIM4, TMBIM6, TMC1, TMC2, TMC3,
TMC4, TMC5, TMC6, TMC7, TMC8, TMCO1, TMEM109, TMEM120A, TMEM150C, TMEM175, TMEM37, TMEM38A, TMEM38B, TMEM43, TMEM63A, TMEM63B, TMEM63C, TMEM87A, TPCN1, TPCN2, TPTE, TPTE2, TRPA1, TRPC1, TRPC3,
TRPC4, TRPC4AP, TRPC5, TRPC6, TRPC7, TRPM1, TRPM2, TRPM3, TRPM4, TRPM5, TRPM6, TRPM7, TRPM8, TRPV1, TRPV2, TRPV3, TRPV4, TRPV5, TRPV6, TSPOAP1, TTYH1, TTYH2, TTYH3, UNC80, VDAC1,
VDAC2, VDAC3, ZACN
